Organism: Homo sapiens
Source: Enrichr library Rummagene signatures
Set type: gene sets mined from supplementary tables of open-access papers
Resource: https://rummagene.com/

Labelled up (47):
AKR1C1, AKR1C2, AKR1C3, AKR1C4, ALCAM, ANKRD2, ANXA3, CA2, CAV1, CAV2, CCDC68, CDKN1C, CERS2, CFLAR, CLCN4, DNM2, DUSP8, EPAS1, FABP4, FSTL3, GAL3ST1, GFOD1, GIT1, ID1, ITGA10,
KIDINS220, KLF9, LAMA3, LAMA5, LAMC1, LONRF3, LPL, MAPT, MKNK2, MTSS1, NEDD9, NIPAL3, NOL3, PDE8B, PLLP, PTPRB, RHOBTB2, TGFBR2, TMEM41B, TXNIP, UBTD1, ZFHX3

Gene list: PMC9712660-41598 2022 24985 MOESM1 ESM.xlsx-vs IPF-44 Common Elements In IPF DN And Esomeprazole UP
Study: PMC9712660
